Regulator: PPARGC1A (PPARG coactivator 1 alpha)
Species: Homo sapiens
Database: RegNetwork

Targets (83):
APOA5, ESRRA, NR1I3, MED1, SNORA29, THTPA, GSK3B, FANK1, SRSF4, UBC, FBXW7, MRPL18, SRSF5, PPARA, HSP90AB1, CYP7A1, HSP90AA1, LINC00910, CCL20, ROCK1P1, APOC3, SNHG32, PNN, USF2, NR1I2,
NUCLEOLIN, ANKRD30BL, PMF1, MTRNR2L1, WDR74, PSME1, TRAPPC6B, ANG, AJUBA, NCOA1, OTC, THRB, APOB, PPARG, ZMYND8, POLR3E, NR3C1, PRMT5, NOP9, UNC45B, MLYCD, HSPE1, MFN2, HSPD1, MAPK14,
SIRT1, NR1H4, HCFC1, NEDD8, MYBBP1A, ESR1, KHNYN, RNASE4, TINF2, IPO4, SNORD48, FOXO1, PCK2, SRSF6, TCP1, DHRS1, HSPA1B, NRF1, CYP2C9, HNF4A, ESRRG, LINC01126, USPL1, DCAF11, NLE1,
RBM39, GMPR2, EMC9, NBPF1, RXRA, ALDOB, ESR2, DHRS2
